Organism: Homo sapiens
Source: Harmonizome dataset HMDB Metabolites of Enzymes
Set type: metabolite
Association: protein-metabolite associations by manual literature curation
Measurement: association by literature curation

Genes (34):
APOB, MOGAT1, MTTP, SLC27A1, APOC3, MGLL, LPL, CD36, CPT1B, PNLIP, PLB1, MOGAT2, DGAT1, MOGAT3, PNLIPRP1, P4HB, CEL, LIPA, CPT1A, APOA4, LIPC, PNPLA3, PNPLA4, LIPE, APOA1,
PNLIPRP2, CES1, DGAT2, APOE, LIPG, CPT2, LIPF, CETP, APOA5

Gene set: TG(16:0/18:1(11Z)/24:1(15Z))
Link: http://www.hmdb.ca/metabolites/HMDB44093
